Organism: Sus scrofa
Source: Gene Ontology annotations
Aspect: biological process
Evidence codes: IEA electronic annotation

Genes annotated directly (1):
- SNCA (synuclein alpha): involved in, IEA

GO term: positive regulation of SNARE complex assembly
Any process that increases the frequency, rate or extent of assembly of the SNARE complex. The SNARE complex is a protein complex involved in membrane fusion; a stable ternary complex consisting of a four-helix bundle, usually formed from one R-SNARE and three Q-SNAREs with an ionic layer sandwiched between hydrophobic layers.
Identifier: GO:0035543
Parent terms: is a positive regulation of protein-containing complex assembly; is a positive regulation of vesicle fusion; is a regulation of SNARE complex assembly
Regulates: positively regulates SNARE complex assembly
